Organism: Homo sapiens
Source: ChEA3 tissue library, lung
Content: genes co-expressed with the factor in samples of this tissue

Co-expressed genes (300):
ZNF417, CEP97, ZNF678, ZNF451, FRYL, ZNF709, ZBTB37, ZZZ3, MGA, ZNF606, LRIG2, ZNF510, PTBP2, ZKSCAN8, CEP295, ZNF254, ZNF197, RIF1, MATR3, ZNF518B, PRR14L, CENPL, ZNF549, ZMYM2, ZNF525,
ZNF160, FER, GPATCH2L, KIAA1143, REV3L, SETD2, ZNF736, TUT4, ALMS1, VPS13B, ZNF264, APPBP2, DCAF4L1, CLASP2, ZNF107, ARHGAP28, MBD5, ZNF418, ERCC6L2, SP3, GTPBP10, ZNF285BP, SLC60A2, LCOR, ZNF124,
USP37, PCNX4, SNX13, NBPF9, ZNF621, ZNF84, CHD6, TET2, HELZ, PHB1P6, CMYA5, AGO3, ZNF667, SHPRH, ZNF587, ZNF814, ZNF480, DPY19L3, VIRMA, CEP350, KDM5B, ZNF772, BCLAF1, USP33, ZNF43,
ANGEL2, PPIP5K2, UBXN7, ZNF528, PANK1, ZNF134, LRIT3, TFDP2, ALG10B, ZNF292, SLF2, AHCTF1, ZNF460, ZNF594, ZNF441, MED17, ZNF551, PUS7L, FAM111B, RANBP17, ZNF559, DOP1A, RBM12B, TBCK, RLIM,
LTN1, ZNF532, ZNF562, BMPR1A, SCAF8, RBAK, CHD9, RP11-9J18.1, SETMAR, ZNF845, BDP1, TET1, ZNF280D, ZNF253, HECTD2, ZNF286A, TMED8, ZNF141, NRDE2, ERCC6, CPLANE1, FUBP1, BAZ2B, ZFX, BRWD1,
CSRNP3, INIP, ZNF813, RP11-453N18.1, KMT2A, ZNF557, ZBED6, CCDC144BP, ZNF224, WDFY3, ATM, PGBD2, SMAD5, TOR1AIP2, ZNF773, NSD1, UBN2, TOGARAM1, CREB1, ICE2, ZC3H11A, MREGP1, AC017104.4, DCP2, ASH1L,
ZNF780A, BPTF, ZNF529, USP46, FNTA, UBR5, GSTCD, RP11-504P24.3, RANBP2, HMGB3P10, RP4-597N16.1, ESCO1, TTC3, ZNF571, SMARCAD1, LRCH3, LCORL, ZNF181, ZNF28, MTX3, MIB1, ZMYM4, MED23, TIGD1, KLHL11,
AC090286.2, ZNF623, DIS3, CCSAP, SYT16, TPR, SBF2, ZNF407, VCPIP1, BLTP1, MED13, ZNF782, NBPF1, PHIP, UGGT2, SFT2D2, CRYBG3, PIK3C3, ZNF304, AP001331.1, APC, DPY19L4, GUSBP1, MAPKAPK5, OR2H5P,
SZT2, RICTOR, VASH2, ZSCAN29, AC024560.3, GTF2I, HEMK2, ATG2B, B4GALNT2, CCSER1, POLR1HASP, ZC3H14, LIN54, RP11-1023L17.1, TEX35, FAT4, MDN1, SMAD4, USP34, ZNF558, IL17RD, DDHD1, ZNF544, TRMT5, COA1,
ZNF675, KNTC1, ZNF91, SF3B1, ADAM32, TNKS, CHD8, ZNF737, MTR, DCHS2, PFN1P2, ZNF714, NOPCHAP1, ZNF24, LIG3, DYNC2H1, UNC13C, ZFP30, THAP6, ZNF614, WNK3, PHB1P5, TEX10, ZNF519, RNF169,
ST8SIA2, TP53BP1, FOXD4L6, TPM3P9, ZFYVE16, DCAF16, GRIK2, ZKSCAN8P2, DMXL1, DNAH14, ZNF780B, BIRC6, AVL9, ALG11, ZNF555, ZNF708, CCDC150, TRIP11, EDRF1, ZNF37BP, ALS2, DBT, FAM120C, NREP, CEP192,
AP002530.2, CBX5, RP1-101K10.4, TBC1D32, INTU, ATAD2B, POMK, ANKRD17, TYR, XPO4, DOCK7, NR2C2, SRRM5, SCAF11, ZNF248, FRK, ZNF8, KMT2C, AAK1, USP45, ZNF543, RP11-484L7.2, PAPOLG, RAB3GAP2, ZNF426

Transcription factor: ZNF776 (zinc finger protein 776)
